Organism: Nakaseomyces glabratus CBS 138
Source: Gene Ontology annotations
Aspect: molecular function
Evidence codes: IEA electronic annotation

Genes annotated directly (1):
- CAGL0K08294g: enables, IEA

GO term: dynein intermediate chain binding
Binding to an intermediate chain of the dynein complex.
Identifier: GO:0045505
Parent terms: is a protein binding
